phosphatidylethanolamine transfer activity
Saccharomyces cerevisiae S288C, Gene Ontology annotations

Removes phosphatidylethanolamine from a membrane or a monolayer lipid particle, transports it through the aqueous phase while protected in a hydrophobic pocket, and brings it to an acceptor membrane or lipid particle.

Identifier: GO:1904121
Synonyms: phosphatidylethanolamine carrier activity
Parent terms: is a phospholipid transfer activity
Aspect: molecular function
Evidence codes: IDA direct assay

Genes annotated directly (1):
- CSF1 (Csf1p): enables, IDA PMID:35015055
